Organism: Rattus norvegicus
Source: Gene Ontology annotations
Aspect: biological process
Evidence codes: IEA electronic annotation; IMP mutant phenotype; ISO sequence orthology; ISS sequence or structural similarity

Genes annotated directly (3):
- Hes1 (hes family bHLH transcription factor 1): involved in, ISS; IEA; ISO
- Notch1 (notch receptor 1): involved in, ISS; IEA; ISO
- Hes5 (hes family bHLH transcription factor 5): involved in, IMP PMID:12032823

GO term: negative regulation of pro-B cell differentiation
Any process that stops, prevents or reduces the frequency, rate or extent of pro-B cell differentiation.
Identifier: GO:2000974
Synonyms: negative regulation of pro-B lymphocyte differentiation
Parent terms: is a negative regulation of lymphoid progenitor cell differentiation; is a regulation of pro-B cell differentiation
Regulates: negatively regulates pro-B cell differentiation
